Organism: Homo sapiens
Source: Harmonizome dataset GeneSigDB Published Gene Signatures
Set type: PubMedID
Association: gene-PubMedID associations by PubMedID of publication reporting gene signature
Measurement: association by data aggregation

Genes (55):
- MT1X (metallothionein 1X)
- MT1H (metallothionein 1H)
- IGFBP5 (insulin like growth factor binding protein 5)
- MXRA5 (matrix remodeling associated 5)
- CDON (cell adhesion associated, oncogene regulated)
- MT1M (metallothionein 1M)
- ALPI (alkaline phosphatase, intestinal)
- CDC6 (cell division cycle 6)
- ARID5B (AT-rich interaction domain 5B)
- SPRY4 (sprouty RTK signaling antagonist 4)
- PLCD1 (phospholipase C delta 1)
- HMGN4 (high mobility group nucleosomal binding domain 4)
- TMSB10 (thymosin beta 10)
- PPP1R1A (protein phosphatase 1 regulatory inhibitor subunit 1A)
- MFAP4 (microfibril associated protein 4)
- LRIG3 (leucine rich repeats and immunoglobulin like domains 3)
- C1S (complement C1s)
- NET1 (neuroepithelial cell transforming 1)
- PLAGL1 (PLAG1 like zinc finger 1)
- ANKH (ANKH inorganic pyrophosphate transport regulator)
- ENPP1 (ectonucleotide pyrophosphatase/phosphodiesterase 1)
- NPTX1 (neuronal pentraxin 1)
- CRYAB (crystallin alpha B)
- MT1F (metallothionein 1F)
- COTL1 (coactosin like F-actin binding protein 1)
- EPB41L1 (erythrocyte membrane protein band 4.1 like 1)
- GSTA3 (glutathione S-transferase alpha 3)
- CCN5 (cellular communication network factor 5)
- SOD3 (superoxide dismutase 3)
- CCND2 (cyclin D2)
- GSTM5 (glutathione S-transferase mu 5)
- FHL1 (four and a half LIM domains 1)
- MAD2L1 (mitotic arrest deficient 2 like 1)
- BUB1 (BUB1 mitotic checkpoint serine/threonine kinase)
- UBE2C (ubiquitin conjugating enzyme E2 C)
- FABP3 (fatty acid binding protein 3)
- F10 (coagulation factor X)
- PLPP3 (phospholipid phosphatase 3)
- CXCL8 (C-X-C motif chemokine ligand 8)
- SOD2 (superoxide dismutase 2)
- NF1 (neurofibromin 1)
- FBLN2 (fibulin 2)
- LAMA2 (laminin subunit alpha 2)
- STEAP2 (STEAP2 metalloreductase)
- LUM (lumican)
- DCBLD2 (discoidin, CUB and LCCL domain containing 2)
- MT1G (metallothionein 1G)
- DEGS1 (delta 4-desaturase, sphingolipid 1)
- SWAP70 (switching B cell complex subunit SWAP70)
- MAFB (MAF bZIP transcription factor B)
- RPL36 (ribosomal protein L36)
- FAT4 (FAT atypical cadherin 4)
- KRR1 (KRR1 small subunit processome component)
- SLC1A3 (solute carrier family 1 member 3)
- CXCL12 (C-X-C motif chemokine ligand 12)

Gene set: 17963910-SuppTable2
Study: PMID:17963910
Link: http://genesigdb.org/genesigdb/signaturedetail.jsp?signatureId=17963910-SuppTable2
